microRNA set: Golgi stack
Species: Mus musculus
Database: miEAA, miRPathDB GO Cellular component mature

microRNAs (13):
mmu-miR-126a-5p mmu-miR-1968-5p mmu-miR-291a-5p mmu-miR-291b-5p mmu-miR-3058-5p mmu-miR-3074-1-3p mmu-miR-328-3p mmu-miR-331-3p mmu-miR-335-5p mmu-miR-409-3p mmu-miR-486a-5p mmu-miR-486b-5p mmu-miR-673-3p
